# agammaglobulinemia

Organism: Homo sapiens
Source: Harmonizome dataset GWASdb SNP-Disease Associations
Set type: disease
Association: gene-disease associations by manual GWAS curation
Measurement: genetic association by data aggregation from genome-wide association and other genetic association studies

A B cell deficiency that is caused by a reduction in all types of gamma globulins. (Human Disease Ontology, DOID_2583)

Genes (61):
- CDK14 (cyclin dependent kinase 14)
- HAVCR1 (hepatitis A virus cellular receptor 1)
- FGF14 (fibroblast growth factor 14)
- MAN1C1 (mannosidase alpha class 1C member 1)
- SNX31 (sorting nexin 31)
- CACNA1C (calcium voltage-gated channel subunit alpha1 C)
- SRPX (sushi repeat containing protein X-linked)
- LAMB4 (laminin subunit beta 4)
- B4GALT1 (beta-1,4-galactosyltransferase 1)
- PNPLA6 (patatin like domain 6, lysophospholipase)
- TRPM3 (transient receptor potential cation channel subfamily M member 3)
- ITGA11 (integrin subunit alpha 11)
- CRACR2A (calcium release activated channel regulator 2A)
- MICAL2 (microtubule associated monooxygenase, calponin and LIM domain containing 2)
- CTNND2 (catenin delta 2)
- SHC4 (SHC adaptor protein 4)
- ANGPT2 (angiopoietin 2)
- ABCG1 (ATP binding cassette subfamily G member 1)
- GLIS3 (GLIS family zinc finger 3)
- AGBL1 (AGBL carboxypeptidase 1)
- PRPH2 (peripherin 2)
- DMD (dystrophin)
- CSMD2 (CUB and Sushi multiple domains 2)
- RBFOX1 (RNA binding fox-1 homolog 1)
- AKIRIN2 (akirin 2)
- SRBD1 (S1 RNA binding domain 1)
- CDH23 (cadherin related 23)
- HK2 (hexokinase 2)
- MACROD2 (mono-ADP ribosylhydrolase 2)
- ZNF664-RFLNA (ZNF664-RFLNA readthrough)
- LETMD1 (LETM1 domain containing 1)
- RBM42 (RNA binding motif protein 42)
- PPFIA2 (PPFI scaffold protein A2)
- MMP27 (matrix metallopeptidase 27)
- ST6GAL1 (ST6 beta-galactoside alpha-2,6-sialyltransferase 1)
- ZFHX3 (zinc finger homeobox 3)
- KLHL38 (kelch like family member 38)
- SLC13A3 (solute carrier family 13 member 3)
- GRM7 (glutamate metabotropic receptor 7)
- LRP4 (LDL receptor related protein 4)
- PTPRZ1 (protein tyrosine phosphatase receptor type Z1)
- CNTN4 (contactin 4)
- CARMIL1 (capping protein regulator and myosin 1 linker 1)
- HMGCLL1 (3-hydroxy-3-methylglutaryl-CoA lyase like 1)
- TTC39B (tetratricopeptide repeat domain 39B)
- MYT1L (myelin transcription factor 1 like)
- SLIT2 (slit guidance ligand 2)
- CHL1 (cell adhesion molecule L1 like)
- PRDM11 (PR/SET domain 11)
- DEPTOR (DEP domain containing MTOR interacting protein)
- INPP4B (inositol polyphosphate-4-phosphatase type II B)
- ZBTB20 (zinc finger and BTB domain containing 20)
- SPRED2 (sprouty related EVH1 domain containing 2)
- ADARB2 (adenosine deaminase RNA specific B2 (inactive))
- GRIK4 (glutamate ionotropic receptor kainate type subunit 4)
- DNAH14 (dynein axonemal heavy chain 14)
- TIAM1 (TIAM Rac1 associated GEF 1)
- ATP8A1 (ATPase phospholipid transporting 8A1)
- PLG (plasminogen)
- WWOX (WW domain containing oxidoreductase)
- UBQLNL (ubiquilin like)

Link: http://jjwanglab.org/gwasdb/gwasdb2/gwasdb2/go_trait/DOID:2583
